Gene-disease associations from all sources, text mining included, DisGeNET
Organism: Homo sapiens
Each line gives the genes, then the name.

CXCR4 -> MYELOKATHEXIS, ISOLATED
HIF1A, SELENOW -> MYELOMA, ENDOTHELIAL
DDX41 -> MYELOPROLIFERATIVE/LYMPHOPROLIFERATIVE NEOPLASMS, FAMILIAL (MULTIPLE TYPES), SUSCEPTIBILITY TO
CXADR, IFNG -> MYOCARDITIS, ACTIVE
MEF2C, ADGRV1 -> MYOCLONIC EPILEPSY, JUVENILE, SUSCEPTIBILITY TO, 4 (disorder)
GOSR2 -> MYOCLONUS AND ATAXIA
NOL3 -> MYOCLONUS, FAMILIAL CORTICAL
KIF5A -> MYOCLONUS, INTRACTABLE, NEONATAL
PDGFRB -> MYOFIBROMATOSIS, INFANTILE, 1
NOTCH3, PDGFRB -> MYOFIBROMATOSIS, INFANTILE, 2
KCNA1 -> MYOKYMIA 1 WITH HYPOMAGNESEMIA
AMPD1 -> MYOPATHY DUE TO MYOADENYLATE DEAMINASE DEFICIENCY
ISCU, PTBP1, SRSF3 -> MYOPATHY WITH EXERCISE INTOLERANCE, SWEDISH TYPE
MICU1 -> MYOPATHY WITH EXTRAPYRAMIDAL SIGNS
MEGF10 -> MYOPATHY, AREFLEXIA, RESPIRATORY DISTRESS, AND DYSPHAGIA, EARLY-ONSET
MEGF10 -> MYOPATHY, AREFLEXIA, RESPIRATORY DISTRESS, AND DYSPHAGIA, EARLY-ONSET, MILD VARIANT
TOR1AIP1 -> MYOPATHY, AUTOSOMAL RECESSIVE, WITH RIGID SPINE AND DISTAL JOINT CONTRACTURES
MYF6 -> MYOPATHY, CENTRONUCLEAR, 3
CCDC78 -> MYOPATHY, CENTRONUCLEAR, 4
SPEG, ASIC4-AS1 -> MYOPATHY, CENTRONUCLEAR, 5
MAP3K20, MAP3K20-AS1 -> MYOPATHY, CENTRONUCLEAR, 6, WITH FIBER-TYPE DISPROPORTION
MTMR14 -> MYOPATHY, CENTRONUCLEAR, AUTOSOMAL DOMINANT, MODIFIER OF
HRAS -> MYOPATHY, CONGENITAL, WITH EXCESS OF MUSCLE SPINDLES
MATR3, MYOT, TARDBP -> MYOPATHY, DISTAL 2
FLNC -> MYOPATHY, DISTAL, 4
ADSS1 -> MYOPATHY, DISTAL, 5
CAV3, SSUH2 -> MYOPATHY, DISTAL, TATEYAMA TYPE
DYSF -> MYOPATHY, DISTAL, WITH ANTERIOR TIBIAL ONSET
CHCHD10 -> MYOPATHY, ISOLATED MITOCHONDRIAL, AUTOSOMAL DOMINANT
PUS1 -> MYOPATHY, LACTIC ACIDOSIS, AND SIDEROBLASTIC ANEMIA 1
YARS2 -> MYOPATHY, LACTIC ACIDOSIS, AND SIDEROBLASTIC ANEMIA 2
ATP6 -> MYOPATHY, LACTIC ACIDOSIS, AND SIDEROBLASTIC ANEMIA 3
MSTO1 -> MYOPATHY, MITOCHONDRIAL, AND ATAXIA
TRNF -> MYOPATHY, MITOCHONDRIAL, LATE-ONSET
TRNE -> MYOPATHY, MITOCHONDRIAL, WITH DIABETES MELLITUS
LDB3 -> MYOPATHY, MYOFIBRILLAR, 4
KY, EPHB1 -> MYOPATHY, MYOFIBRILLAR, 7
PYROXD1 -> MYOPATHY, MYOFIBRILLAR, 8
CRYAB -> MYOPATHY, MYOFIBRILLAR, FATAL INFANTILE HYPERTONIC, ALPHA-B CRYSTALLIN-RELATED
ACTA1 -> MYOPATHY, SCAPULOHUMEROPERONEAL
